# adipokinetic hormone binding

Organism: Sus scrofa
Source: Gene Ontology annotations
Aspect: molecular function
Evidence codes: IEA electronic annotation; ISS sequence or structural similarity

Binding to an adipokinetic hormone. Adipokinetic hormones (AKHs) are peptide hormones that are involved in the mobilization of sugar and lipids from the insect fat body during energy-requiring activities such as flight and locomotion. They also contribute to hemolymph sugar homeostasis.

Genes annotated directly (2):
- CMKLR1 (chemerin chemokine-like receptor 1): enables, ISS; IEA
- CMKLR2 (chemerin chemokine-like receptor 2): enables, IEA

Identifier: GO:0097004
Synonyms: AKH binding
Parent terms: is a peptide hormone binding
